# ZNF142 (zinc finger protein 142)

Organism: Homo sapiens
Source: ChEA3 tissue library, heart
Content: genes co-expressed with the factor in samples of this tissue

Co-expressed genes (300):
RP11-209M4.1, GAPDHP67, CXCR2P1, ENKUR, RP11-278L15.6, SHLD2P2, FAAP24, RPS7P1, ZNF257, CLEC4E, BTK, LIMS3, ANKFN1, FBXO41, RP11-307A17.2, LMTK1, ADAP1, CYP4F3, ITPKC, R3HCC1L, UPF3B, PDE11A, P2RX1, TOM1L1, DCDC2,
RHPN2, FAR2P2, GTF2H2C, GCA, PHF8, EVA1C, MACIR, MICALL2, KCTD21, D2HGDH, ZC3H4, AXIN1, PEX6, AP1M1, MCTP1, GNAO1, ZNF382, AMT, TUT7, FGFR1OP2, TNFRSF1B, UBE2W, TLE3, NHSL3, RAP2B,
FBRS, PLEKHJ1, RNF24, STK17A, BCOR, SEMA4B, SLC45A4, KIAA2013, TNPO3, IDE, RFC1, EPHA7, DERL1, LOC102724594, RHOF, FYB1, SMG7, OSTM1, TRAPPC1, REPS2, NBEA, TOX4, SENP3, SLC39A10, DHX33,
ISYNA1, TTC7B, MRPS25, GRK6, COPZ1, PDHX, GSK3B, RBM12B, TANC1, UBE2D2, PKNOX1, NRGN, ROCK2, CHD1, KCTD20, CKAP2, LCOR, PPP6R3, SESN3, ASAP1, MTURN, CAVIN2, ADNP, ILF3, KLHL6,
PSMD10P3, CCNO, ZNF831, PRSS2, HABP2, ZNF366, SLC27A2, RSPH6A, TG, AFF3, RP11-566K19.9, MYO16, DCTN2, KBTBD11, POU2F2, RP11-466J24.1, DIP2C-AS1, HOXC6, C10orf90, CHP1, SH3PXD2B, MTPN, C1GALT1P1, TUT1, AK9,
FERRY3, CACNA1I, MARCHF7, ALOXE3, FAF1, LARP7P3, ARHGEF18, NEK4, UBXN1, DSC3, NEU3, AC008072.1, RP13-582O9.6, TTC23, DNASE1, AP3M1, TMEM101, ICAM5, RP11-506B6.5, GPRASP1, PRSS59P, U66059.29, SPECC1, PPIAP7, TATDN2P1,
RAD51AP1P1, OR2Z1, RP11-76E16.2, AFG3L2P1, CTD-2086L14.1, RP11-434D2.9, HPS5, POU6F2, TGFB3, MUC6, TMEM156, MUCL3, ADPRS, ANKRD13D, GOLGA6C, MTCL1, GFI1B, NOX5, IL17RB, HCFC1, PRSS22, HSPA7, AC110926.4, DMWD, CDC50B,
LRRTM4, C1QTNF7, TM4SF4, OPN4, FBXO48, ZCCHC3, DEFA1, MYO1H, MGAT1, CFAP97, PRPH, ZNF671, ST8SIA5, MUTYH, ERLIN2, METTL22, TICRR, TTC6, PRSS3, PKD1, CCDC144NL, ACSM2A, ACSM2B, NAA50, HEBP2,
AGBL4, TMTC1, SACK1F, LRBA, RTEL1-TNFRSF6B, ADH1A, SEC14L2, CAPN10, GOLGA6L4, TAP2, USP24, REXO1L6P, RAG2, FAM174C, SLC9A8, DIO2, PRPF3, TOR4A, RC3H2, ETS1, APOBR, EFCAB12, SMG1P7, HDHD3, MAP3K13,
CNGB1, PPIAP25, RP11-5P22.1, STAB2, CYP3A5, DTNA, BRD3, MPPED2, SLC7A1, ZBTB46, TBCK, PCGF1, WFDC1, MTF1, GABBR2, SNUPN, TTPAL, HACD3, PSKH1, SYNCRIP, PLCB2, ZBTB4, FAM20A, LGI4, ATAD5,
DBT, RP11-1212A22.4, ITGA4, MARCHF4, NADSYN1, ALG1L1P, SCARA3, FHOD1, RIPK1, REEP1, ATAD3B, OTUD7B, SMARCAL1, RASEF, AC087499.5, CYP17A1, SEMA7A, UBR4, TMEM259, DNAJC1, SRSF10, XAF1, INTS7, CUX1, DNM3,
HLF, GOLM2, DMKN, GTF2E2, FOXA2, RPGR, NSD1, WWP2, MAST4, KRT8P46, TVP23B, PKD1P6, CLEC16A, WDR72, DNAJB6, MICALL1, RIC3, BNIP3L, ZMIZ2, STAG2, SALL4P5, ERCC6, AKIRIN2, UTP11, AKR1C1
